Transcription factor: KLF3 (KLF transcription factor 3)
Species: Homo sapiens
Database: ChEA3, GTEx co-expression library
Content: the 300 genes whose expression follows the factor's most closely across GTEx samples

Co-expressed genes (300):
NECTIN4 STK24 KLF5 IRF6 ETV3 NIPAL1 ZNF750 JUP SERPINB5 PERP SACK1B TRIM29 ESRP1 BNIPL PKP3 VAV3 GJB3 ARHGEF5 DSC3 EFNA4 SACK1G GLTP ADGRF4 PARD6G CERS3
SDC1 TUFT1 REEP4 LAD1 CWH43 IL18 PKP1 SACK1C KLF4 IL20RB LYPD3 GJB5 EVPL PGLYRP3 INAVA ZBTB7B CAPNS2 KLK11 RAPGEFL1 CCDC120 GRHL2 SDR42E1 DSP CBLC GPR87
MPZL3 TP63 EPHX3 CARD14 RARG TET3 POF1B GRHL1 BICD2 KLC3 KRT80 PLEKHN1 TMPRSS13 TFAP2A GGT6 SERPINB8 PPP1R13L NIPAL4 TINCR COL17A1 TMEM154 SBSN TMEM79 RAB25 SH2D3A
C6orf132 C19orf33 SLC10A6 PTK6 SDR9C7 RDH13 SPINT1 TGM5 RDH12 SULT2B1 CDCP1 FOXN1 IL36R NCCRP1 EPHB3 CHMP4C ALDH3B2 ABCA12 CTNNBIP1 CLDN1 SLC39A2 DAPL1 SGPL1 TFAP2C RAB38
SPPL3 HOPX TNS4 SACK1H ARF6 STAP2 HNRNPA1P33 FAM110A RNF39 SCEL RPS6KB2 IL20RA LIPM ARHGEF19 PLA2G4F GAN TLCD3A ELOVL1 MYCL AHNAK2 GRHL3 CRB3 KLK7 RHOV ZNF440
KLF8 IFFO2 ARHGEF35 AMMECR1 DGKA LINC02560 RALBP1 SH3GL1 TACSTD2 ACER1 CYP4F22 LINC00640 LGALSL IL17RE TPRG1 ATP7A ADGRF2P XKRX DMKN KCNK7 EGFR DSG1 KRTDAP DEGS2 GID8
POU2F3 HS3ST6 PROM2 KDF1 SDR16C5 HES2 LY6G6C ACVR2A WFDC5 MLIP-IT1 DEGS1 EXPH5 PGLYRP4 SLURP1 SOWAHC PHLDB3 LTB4R2 TBC1D10A OVOL1 N4BP1 AADACL2 IL36RN DSC1 ANKRD35 SEMA3F
DNMBP SPTLC3 LAMB4 CASZ1 ADAM15 SLC35F2 NECTIN1 ALOX12B GRB7 ATP6V1C2 F2RL1 CAMSAP3 STARD5 GALNT1 IGSF3 TMEM45A RNF225 RNF227 LIPK TMEM254 SP6 ALOXE3 NKPD1 IPPK ZDHHC5
UNC93A SIK1 KRT10 MAPK13 EFNA3 BPIFC CPA4 MAP3K1 LGALS7 KLK8 GJB4 KRT1 SERPINA12 GNAI3 CD44 METRNL SFN APH1A THEM5 SLC61A1 LTB4R OVOL1-AS1 PLA2G3 PTBP3 SERPINB7
RCC2 SLC25A43 CASP14 WDR26 NIPAL2 RAB11A CLEC2A EIF6 CDC42BPG C3orf52 PRRG4 IQANK1 ZBTB7C TRIM35 GATA3 EPS8L1 KRT5 LRRC1 PLA2G4E RORA RHBDL2 PSAPL1 FZD10 MARK2 LY6D
GSDMC CDHR1 APRT PTPN13 CRYBG1 KLK5 ZNF57 EREG TUT7 EDDM13 MAL2 SP1 ACVR1B LYPD5 SLC12A9-AS1 PTPRF CRYBG2 SPTSSB TMEM40 BLMH HR DLX5 CD1A EPHA1 TEN1
CAPN1 SLC46A2 ANO9 IVL PARK7 GNA15 IL36B CXADR RAB14 MAML3 CENPP KPRP SACK1F GSDMA IRX4 HMGCR OR2A7 HECA CTNND1 ACBD3-AS1 DLX3 SERPINB12 RELCH AQP3 RASSF10
